Organism: Homo sapiens
Source: ChEA3, ARCHS4 co-expression library
Content: the 300 genes whose expression follows the factor's most closely across public RNA-seq samples

Co-expressed genes (300):
NDUFS6, HNRNPL, RPL7A, KPNB1, SETP5, PFAS, RCC2, CDC25A, SERBP1, RPL4, TRIM28, USP7, IPO7, MTA2, MAZ, HNRNPUL1, HNRNPAB, PABPN1, CPEB1, UBA2, SFPQ, TPT1, RPSA, CHAF1A, MTA1,
TCF3, XPO1, SLC60A2P1, LYPD4, HNRNPA3, PABPC1, EEF2, LARP1, HNRNPD, RPL12, TMPO, IRF2BPL, KHDRBS1, DHFR, RPS4X, DDX21, WDR82, TPRX1, SSRP1, RNF215, SCYL3, UBTF, HNRNPA0, PRAMEF15, RAD23B,
PPP1CC, RPS8, DAZAP1, NUP153, HDGF, RAB12, SPPL2B, SMC4, SP1, LMNB1, U2AF2, PCBP2, RPS20, ZNF598, EIF4B, NCAPD2, GTF3C4, CCAR1, SACK1D, ARHGEF10, ZSCAN5B, RPS10, NUFIP2, PITX1, NSD2,
RPL26, PRAMEF19, GATAD2A, RPS2, SLC25A48, CDT1, RAD21, MYBL2, EEF1A1, DEK, HMGN1P14, LMNB2, HTATSF1P1, ILF3, SETD1A, RPL22, PCNA, ARHGAP11A, CAD, CNNM2, ANP32A, HNRNPU, CTBP2, NUCKS1, INCENP,
CSNK1E, SALL4, SYNCRIP, RPL15P2, EIF3A, SMARCC1, SF3A1, MEX3C, BAP1, PRAMEF6, RCC1, RPSAP48, PRAMEF18, PRAMEF22, GFOD1, CBX3, SF1, GNL3, ATP6V0B, ARID3A, RPS17, RNASEK, SRSF1, RPL13A, NSD1,
SAMD1, RPL10A, CCNE1, DUXA, H2AX, NAP1L1, PRAMEF27, RPL17, SUZ12, PPP4R2, TOP1, HCFC1, ZNF688, RYBP, SMARCA4, TPRX2, IPO5, JPT2, FAM120A, PRPF19, FBRSL1, WAC, POLE, E2F3, DHX33,
PNN, ARID1A, RRP1B, PDS5A, YBX1, PTGR3, EIF1AX, TOMM20, RPS6KA6, WBP1, LRPPRC, SPG7, TMEM59, ENTR1, RPS3AP46, PRRC2A, PRAMEF9, TOPBP1, MCM6, ATP6V1F, RPS6, EEF1G, GCN1, DNAJB5P1, MYDGF,
KDM5C, NABP1, TICRR, SMC1A, DPPA4, NUP210, CCNA2, E2F1, NOP56, CHD4, ALYREF, ATRAID, LSM14B, FUS, RBM15B, EIF3E, RACGAP1, PPP4R3A, UQCRC1, PPP1R8, UBAP2, FOXR1, TRRAP, RPS7, DNMT3A,
TATDN2, TCOF1, KCNJ2, IQGAP3, GSE1, ATP6V0D1, SAPCD2, RPS23, ATF4, HNRNPCL3, PABPC4, BAZ1B, PRPF8, FBXL19, PCBP1, HEPACAM, ZMYM2, CBX2, ADGRF3, HMMR, RPS15A, RPLP0, GDF11, DPPA3P2, EIF4A2,
NUP205, NELFB, TACC3, URI1, ZCCHC9, RPS11, TCF20, COPE, PSMB1, PRRC2B, ANAPC1, HJURP, RPRD2, LRRC69, KLHL15, TRIM33, JARID2, WRNIP1, KDM3B, RPL3, RPL36A, KCMF1, DHX9, ETFB, HNRNPUL2,
COG8, UPF1, TFDP1, PRAMEF25, DAD1, HOXA5, PAWR, NOG, FBL, NOLC1, DUS1L, MAVS, BACH2, NDUFV2P1, PRAMEF4, GSPT1, PHPT1, NOP9, PRAMEF5, MCM4, UBE2R2, SAV1, SEPHS1, CNOT1, NUS1,
UBE2S, EIF3B, JADE2, PTBP3, DKC1, RPL10, NACC1, FKBP4, GIGYF1, PARP1, NFATC2IP, CDCA2, PURB, TRIM60P10Y, NMTRS-TGA3-1, IGHD1-1, IGHD1-14, IGHD1-20, IGHD1-26, IGHD1-7, IGHD1OR15-1A, IGHD1OR15-1B, IGHD2-21, IGHD4-11, IGHD4-17

Transcription factor: YY1 (YY1 transcription factor)
